# CCT5

Organism: Homo sapiens
Source: miEAA, NPInter mature

microRNAs (31):
hsa-miR-362-5p, hsa-miR-208b-3p, hsa-miR-141-3p, hsa-miR-490-3p, hsa-miR-766-3p, hsa-miR-10b-3p, hsa-miR-151b, hsa-miR-548c-3p, hsa-miR-500b-5p, hsa-miR-599, hsa-miR-133b, hsa-miR-367-3p, hsa-miR-379-3p, hsa-miR-4307, hsa-miR-411-3p, hsa-miR-1224-3p, hsa-miR-221-3p, hsa-miR-92a-1-5p, hsa-miR-208a-3p, hsa-miR-576-3p, hsa-miR-23a-3p, hsa-miR-25-3p, hsa-miR-222-3p, hsa-miR-363-5p, hsa-miR-1298-5p,
hsa-miR-1183, hsa-miR-139-3p, hsa-miR-744-3p, hsa-miR-484, hsa-miR-376a-5p, hsa-miR-92b-3p
